# regulation of protein secretion

Organism: Mus musculus
Source: Gene Ontology annotations
Aspect: biological process
Further genes annotated only to more specific terms: 326
Evidence codes: IBA biological aspect of ancestor; IDA direct assay; IEA electronic annotation; IMP mutant phenotype; ISO sequence orthology; ISS sequence or structural similarity

Any process that modulates the frequency, rate or extent of the controlled release of a protein from a cell.

Genes annotated directly (13):
- Dnajc1 (DnaJ heat shock protein family (Hsp40) member C1): involved in, ISS; IEA; ISO
- Kcnn4 (potassium intermediate/small conductance calcium-activated channel, subfamily N, member 4): involved in, IEA
- Rhbdf2 (rhomboid 5 homolog 2): involved in, IBA
- Arfip1 (ARF interacting protein 1): acts upstream of or within, ISO
- Rhbdf1 (rhomboid 5 homolog 1): involved in, IBA; IEA; ISO
- P3h1 (prolyl 3-hydroxylase 1): involved in, IEA; ISO
- Rhbdd3 (rhomboid domain containing 3): acts upstream of or within, IMP PMID:23610400
- Ins1 (insulin I): involved in, ISO
- Sirt6 (sirtuin 6): involved in, IEA; ISO
- Tnf (tumor necrosis factor): acts upstream of or within, IDA (regulates protein secretion) PMID:19293336
- Ahi1 (Abelson helper integration site 1): involved in, IMP PMID:18636121
- Krt20 (keratin 20): involved in, IDA PMID:16608857
- Ins2 (insulin II): involved in, ISO

Identifier: GO:0050708
Parent terms: is a regulation of protein transport; is a regulation of secretion by cell
Regulates: regulates protein secretion
Child terms with annotated genes: negative regulation of protein secretion (98); positive regulation of protein secretion (192); regulation of insulin secretion (226); regulation of Wnt protein secretion (6); regulation of adiponectin secretion (7); regulation of secretion of lysosomal enzymes (3); regulation of renin secretion into blood stream (6); regulation of pancreatic amylase secretion (3); regulation of pancreatic trypsinogen secretion (1); regulation of matrix metallopeptidase secretion (9)
